microRNA set: RCC2
Species: Homo sapiens
Database: miEAA, miRTarBase mature

microRNAs (134):
- hsa-miR-29c-3p
- hsa-miR-548a-5p
- hsa-miR-548b-5p
- hsa-miR-548x-5p
- hsa-miR-548ak
- hsa-miR-424-3p
- hsa-miR-548y
- hsa-miR-548j-3p
- hsa-miR-196a-5p
- hsa-miR-331-3p
- hsa-miR-548f-5p
- hsa-miR-548bb-5p
- hsa-miR-148a-3p
- hsa-miR-548o-5p
- hsa-miR-3198
- hsa-miR-4535
- hsa-miR-4709-3p
- hsa-miR-5093
- hsa-miR-548ar-5p
- hsa-miR-559
- hsa-miR-3911
- hsa-miR-1-3p
- hsa-miR-6821-3p
- hsa-miR-378c
- hsa-miR-378b
- hsa-miR-330-3p
- hsa-miR-484
- hsa-miR-548ad-3p
- hsa-miR-4717-3p
- hsa-miR-3648
- hsa-miR-548w
- hsa-miR-548ae-5p
- hsa-miR-548ap-5p
- hsa-miR-335-3p
- hsa-miR-579-3p
- hsa-miR-302c-5p
- hsa-miR-378h
- hsa-miR-378a-3p
- hsa-miR-182-5p
- hsa-miR-4529-3p
- hsa-miR-3622b-3p
- hsa-miR-7850-5p
- hsa-miR-3935
- hsa-miR-548ah-3p
- hsa-miR-96-3p
- hsa-miR-6867-3p
- hsa-miR-4802-3p
- hsa-miR-548h-5p
- hsa-miR-548g-5p
- hsa-miR-548aq-3p
- hsa-miR-92a-3p
- hsa-miR-6869-3p
- hsa-miR-8083
- hsa-miR-548x-3p
- hsa-miR-6801-3p
- hsa-miR-548c-5p
- hsa-miR-548k
- hsa-miR-548m
- hsa-miR-378i
- hsa-miR-548ae-3p
- hsa-miR-5689
- hsa-miR-7-5p
- hsa-miR-1289
- hsa-miR-1825
- hsa-miR-6825-5p
- hsa-miR-378f
- hsa-miR-3131
- hsa-miR-6861-3p
- hsa-miR-153-5p
- hsa-miR-3688-3p
- hsa-miR-4668-5p
- hsa-miR-548ay-5p
- hsa-miR-511-3p
- hsa-miR-3690
- hsa-miR-548j-5p
- hsa-miR-4776-5p
- hsa-miR-4635
- hsa-miR-148b-3p
- hsa-miR-4713-5p
- hsa-miR-5696
- hsa-miR-22-3p
- hsa-miR-3692-3p
- hsa-miR-4422
- hsa-miR-548aq-5p
- hsa-miR-548d-5p
- hsa-miR-548ad-5p
- hsa-miR-548av-5p
- hsa-miR-548aj-5p
- hsa-miR-548am-3p
- hsa-miR-3622a-3p
- hsa-miR-302b-5p
- hsa-miR-629-3p
- hsa-miR-548ab
- hsa-miR-191-5p
- hsa-miR-9-5p
- hsa-miR-5582-3p
- hsa-miR-548au-5p
- hsa-miR-2277-3p
- hsa-miR-6810-3p
- hsa-miR-29a-5p
- hsa-miR-659-5p
- hsa-miR-192-5p
- hsa-miR-152-3p
- hsa-miR-210-3p
- hsa-miR-196b-5p
- hsa-miR-1226-3p
- hsa-miR-548aj-3p
- hsa-miR-5589-3p
- hsa-miR-3978
- hsa-miR-492
- hsa-miR-615-3p
- hsa-miR-8054
- hsa-miR-4294
- hsa-miR-378e
- hsa-miR-4785
- hsa-miR-548as-5p
- hsa-miR-548p
- hsa-miR-4705
- hsa-miR-664b-3p
- hsa-miR-548am-5p
- hsa-miR-4309
- hsa-miR-4520-2-3p
- hsa-miR-6503-3p
- hsa-miR-562
- hsa-miR-7847-3p
- hsa-miR-4308
- hsa-miR-6765-3p
- hsa-miR-298
- hsa-miR-1305
- hsa-miR-548i
- hsa-miR-124-3p
- hsa-miR-422a
- hsa-miR-548l
- hsa-miR-378d
